Organism: Homo sapiens
Source: Enrichr library Rare Diseases GeneRIF Gene Lists
Set type: genes associated with a disease
Resource: https://www.ncbi.nlm.nih.gov/gene/about-generif

Genes (24):
AMH, CDH1, CDKN2A, CTNNB1, CTNNBIP1, DICER1, EGFR, ERBB2, FOXL2, FOXO1, FOXO3, GATA4, GSK3B, IGF1R, KRAS, MTOR, PPARG, PTEN, RPS6KB1, SFN, SGTA, SMAD3, SMARCA4, YAP1

Gene list: Granulosa cell tumor of the ovary
